Regulator (lncRNA or gene): ETS1-AS1 (ETS1 antisense RNA 1)
Species: Homo sapiens
Database: LncTarD

Targets, other relation (1):
- HNRNPK (heterogeneous nuclear ribonucleoprotein K): Neuroblastoma, interact with protein, cancer progression(+);beta-catenin signaling pathway(+); PMID 29311158
